positive regulation of sprouting angiogenesis
Mus musculus, Gene Ontology annotations

Any process that activates or increases the frequency, rate or extent of sprouting angiogenesis.

Identifier: GO:1903672
Synonyms: up regulation of sprouting angiogenesis; up-regulation of sprouting angiogenesis; upregulation of sprouting angiogenesis
Parent terms: is a positive regulation of angiogenesis; is a regulation of sprouting angiogenesis
Regulates: positively regulates sprouting angiogenesis
Aspect: biological process
Evidence codes: IDA direct assay; IEA electronic annotation; IMP mutant phenotype; ISO sequence orthology; ISS sequence or structural similarity

Genes annotated directly (10):
- Dll1 (delta like canonical Notch ligand 1): involved in, IMP PMID:22282195
- Dsg2 (desmoglein 2): involved in, IMP PMID:27338829; IEA; ISO
- Fut2b (fucosyltransferase 2B): involved in, ISS
- Ghsr (growth hormone secretagogue receptor): involved in, ISO; IEA
- Hmgb1 (high mobility group box 1): involved in, IDA PMID:16365390
- Il10 (interleukin 10): involved in, IMP (occurs in mononuclear cell of bone marrow) PMID:26235810
- Jcad (junctional cadherin 5 associated): involved in, IMP (occurs in aortic endothelial cell) PMID:28705794
- Jmjd8 (jumonji domain containing 8): involved in, ISS; ISO
- Pdpk1 (3-phosphoinositide dependent protein kinase 1): involved in, IEA
- Tjp1 (tight junction protein 1): involved in, IMP PMID:25753039; ISO

Genes annotated directly: involved in, IEA; ISO (8):
- Smad1 (SMAD family member 1)
- Tgm2 (transglutaminase 2, C polypeptide)
- Bmper (BMP-binding endothelial regulator)
- Itga5 (integrin alpha 5 (fibronectin receptor alpha))
- Clic3 (chloride intracellular channel 3)
- Tnn (tenascin N)
- Klf4 (Kruppel-like transcription factor 4 (gut))
- Vegfa (vascular endothelial growth factor A)

Genes annotated directly: involved in, ISO (6):
- Hif1a (hypoxia inducible factor 1, alpha subunit)
- Jak1 (Janus kinase 1)
- Ghrl (ghrelin)
- S100a1 (S100 calcium binding protein A1)
- Shh (sonic hedgehog signaling molecule)
- Slc39a12 (solute carrier family 39 (zinc transporter), member 12)

Genes annotated directly: involved in, ISS; IEA; ISO (4):
- Fgf1 (fibroblast growth factor 1)
- Fgf2 (fibroblast growth factor 2)
- Fut1 (fucosyltransferase 1)
- Pkm (pyruvate kinase, muscle)
